Organism: Homo sapiens
Source: Probes & Drugs

Targets (8):
- ADRA2B (adrenoceptor alpha 2B): cellular pActivity 6.17
- CHRM2 (cholinergic receptor muscarinic 2): biochemical pActivity 5.43
- DRD3 (dopamine receptor D3): biochemical pActivity 5.6
- HRH3 (histamine receptor H3): biochemical pActivity 5.33
- LMNA (lamin A/C): biochemical pActivity 4.9
- REP: biochemical pActivity 4.72
- SCN11A (sodium voltage-gated channel alpha subunit 11): modulator
- SIGMAR1 (sigma receptor chaperone 1): cellular pActivity 8.07

Compound: TOLPERISONE
